Organism: Arabidopsis thaliana
Source: Gene Ontology annotations
Aspect: cellular component
Evidence codes: IDA direct assay

Genes annotated directly (3):
- AT4G02120 (CTP synthase family protein): located in, IDA PMID:30030857
- AT4G20320 (CTP synthase family protein): located in, IDA PMID:30030857
- AT2G34890 (CTP synthase family protein): located in, IDA PMID:30030857

GO term: cytoophidium
A filamentous, membrane-less subcellular structure composed primarily of polymerized metabolic enzymes, most notably cytidine triphosphate synthase (CTPS). Cytoophidia are evolutionarily conserved structures found across archaea, bacteria, and eukaryotes.
Identifier: GO:0097268
Parent terms: is a supramolecular fiber
